Organism: Homo sapiens
Source: Enrichr library Rummagene transcription factors
Set type: gene sets mined from supplementary tables of open-access papers
Resource: https://rummagene.com/

Genes (28):
- CCR8 (C-C motif chemokine receptor 8)
- CD28 (CD28 molecule)
- CRELD2 (CRELD disulfide isomerase 2)
- EDAR (ectodysplasin A receptor)
- EHD4 (EH domain containing 4)
- HEMGN (hemogen)
- HSF5 (heat shock transcription factor 5)
- IFITM1 (interferon induced transmembrane protein 1)
- IFITM3 (interferon induced transmembrane protein 3)
- INHBE (inhibin subunit beta E)
- MYL9 (myosin light chain 9)
- NLRC5 (NLR family CARD domain containing 5)
- NLRP3 (NLR family pyrin domain containing 3)
- OR2B11 (olfactory receptor family 2 subfamily B member 11)
- OTUD5 (OTU deubiquitinase 5)
- RBM12 (RNA binding motif protein 12)
- S1PR5 (sphingosine-1-phosphate receptor 5)
- SLC27A3 (solute carrier family 27 member 3)
- SLC35H1 (solute carrier family 35 member H1)
- SOX4 (SRY-box transcription factor 4)
- SPAG6 (sperm associated antigen 6)
- SPIB (Spi-B transcription factor)
- STIP1 (stress induced phosphoprotein 1)
- TEAD4 (TEA domain transcription factor 4)
- TMEM151A (transmembrane protein 151A)
- TNFRSF9 (TNF receptor superfamily member 9)
- ZBTB16 (zinc finger and BTB domain containing 16)
- ZDHHC22 (zDHHC palmitoyltransferase 22)

Set: PMC10363146-41598 2023 38681 MOESM1 ESM.pdf-467-TGIF1 TGIF1
Study: PMC10363146
